Organism: Homo sapiens
Source: Enrichr library lncHUB lncRNA Co-Expression
Set type: genes whose expression correlates most with the named gene across public RNA-seq samples
Resource: https://amp.pharm.mssm.edu/lnchub/

Genes (100):
ADAM30, APOA5, ATP5F1D, BPY2, BPY2B, BPY2C, BRICD5, C10orf120, C20orf173, CATSPER4, CBLL2, CCT8L2, CIMIP2A, CYLC2, DAOA, DEFB116, DPM3, EXD1, FAM174C, FAM221B, FAM236C, FAM47B, GLT6D1, GOLGA6C, GOLGA6D,
GSTT4, HOXB5, IL31, KRTAP23-1, KRTAP6-3, KRTCAP2, LENG1, LRRC3C, LYPD4, MRPL55, MSX1, NDUFA3, NFILZ, NLRP2B, NUDT17, OR10G3, OR10J5, OR10K1, OR10W1, OR14J1, OR1A1, OR1A2, OR1L1, OR1N1, OR1N2,
OR2B3, OR2M7, OR2T34, OR4C46, OR4C5, OR4D11, OR4D5, OR4D9, OR4K2, OR4X1, OR51V1, OR52A1, OR52B2, OR5AP2, OR5BS1, OR5H2, OR5W2, OR6C75, OR6Q1, OR6S1, OR6Y1, OR8B12, OR8H2, OR8K1, OR9Q1,
P2RY11, PAXX, PPIAL4H, PRAMEF18, PROP1, RAD9A, RHBDD3, SLC19A4P, SLC25A10, SLC35G3, SLC35G4, SLC36A3, SMIM36, SPATA3, STX18, SUN5, TAAR5, TAS2R39, TEX54, TMEM225, TRIM75, TTC39C, UBXN11, ZCCHC13, ZIM3

Gene list: LINC02460
